# positive regulation of G1/S transition of mitotic cell cycle (GO:1900087)

Organism: Rattus norvegicus
Source: miEAA, GO Annotations mature

microRNAs (1):
rno-miR-208a-3p
